Organism: Bos taurus
Source: Gene Ontology annotations
Aspect: molecular function
Evidence codes: IBA biological aspect of ancestor; IEA electronic annotation

Genes annotated directly (2):
- SIRT1 (sirtuin 1): enables, IBA; IEA
- SIRT6 (sirtuin 6): enables, IEA

GO term: histone H3K9 deacetylase activity, NAD-dependent
Catalysis of the reaction: histone H3 N6-acetyl-L-lysine (position 9) + NAD+ + H2O = histone H3 L-lysine (position 9) + 2''-O-acetyl-ADP-D-ribose + nicotinamide. This reaction transfers an acetyl group attached to a lysine residue in H3K9 to NAD, producing nicotinamide.
Identifier: GO:0046969
Synonyms: NAD-dependent H3-K9 histone deacetylase activity; NAD-dependent histone deacetylase activity (H3-K9 specific); NAD-dependent histone H3K9 deacetylase activity
Parent terms: is a histone deacetylase activity, NAD-dependent; is a histone H3K deacetylase activity
